Factor: HAND1 (heart and neural crest derivatives expressed 1)
Species: Homo sapiens
Database: ChIP-Atlas target genes
Method: ChIP-seq peaks within 5 kb of the transcription start site, averaged over public experiments; at most 1,000 genes are listed

Genes ranked by mean peak score (1000):
GPBAR1, IL23R, KDM2A, TRAF3IP3, F5, OVCH2, MAP2, RHPN1, FHL2, CBFA2T2, ST6GALNAC2, PCID2, CUL4A, ADRB3, CHRNA3, TELO2, ERLIN2, OCLN, GRIK4, MFSD6L, KCNK6, KRTAP13-1, LIMS2, RNASE6, PIAS4,
POF1B, PIGS, ALDOC, TRH, NELL1, HMOX2, PAQR8, NOS3, RNF215, NEK6, CHST13, LY6L, PRF1, PFKM, MRM1, RUNX1T1, KIAA0513, AMPD3, ACTA2, F13A1, GARIN4, ALPK2, SMTNL2, FAM3A, SLC30A3,
DNAJC5G, DMWD, AP2S1, CEP164, ODAM, INMT, SERPINB1, PKN3, PRRT4, TXLNB, SLC25A28, TAS2R46, R3HDM2, MITF, ANKDD1B, LIPM, MSS51, TRIOBP, ADCY6, TUBA1C, FREM1, CDS1, SRSF4, ZNF385B, PHLDB3,
HS3ST5, RFTN2, FUT5, TMEM86B, MRPL38, PROSER3, HSPB6, GBP6, SOX5, DERL1, C3orf85, ASCC2, OR51H1, PLOD2, RPS29, LRR1, AQP1, MFNG, PRSS41, RPL12, LRSAM1, SACK1C, SFRP5, TMEM223, TMEM179B,
ASS1, UBR4, TMEM9, TRIM55, NTN1, SLC30A5, MC4R, SH3BGR, LCA5L, ARID3B, TMX4, JPT2, QRFP, PPP1R14D, SYT15, IPO13, PDE1C, PCBD1, KLHL3, RYR2, METTL24, SORBS1, KRT8, EMP2, PLCH2,
MMP10, KCNE4, PXN, C4orf51, ZNF747, APELA, KCTD17, PRNP, FAM78A, REEP1, LRRC8D, TNNI1, SLC5A11, PTTG1IP, LOC102724488, ZDHHC8, PFKP, B4GALNT3, PRKAR1A, PRR4, PDIA6, SLC35H1, FUBP3, SLCO2B1, SCGB3A2,
EPS8L3, PTPRN2, KIFAP3, RIPOR2, BIN1, MGAT4C, SOX6, OSBPL6, ELAPOR2, TIMM22, CMPK2, OR14K1, ESRRG, C17orf58, DUSP5, AMY2A, ACOT11, SMYD1, PEMT, TMEM242, BCL2L14, FABP6, BCO2, BACH2, C22orf39,
IL6, KLHL14, TMEM185B, SLC6A5, CCNG1, IL9R, EIF1B, LAMA4, GCNT2, IFNG, TAS2R43, SEPTIN9, MYZAP, GCOM1, CD81, PLSCR5, TENT5A, ARHGDIB, PSD3, CDIN1, REP15, FAM219B, STAT4, KLHDC4, SIGLEC15,
BTNL10P, TRIM63, TPM1, HOXD1, SH3BP4, CSK, DNAJC11, REG4, PLCL1, PSME1, FITM1, KRT23, GAB3, GIMAP6, TP53I3, TNNI2, LDLRAD4, NCKAP5L, POPDC2, ITM2C, ARSL, MYBPHL, TBC1D10C, PPP1CA, MB,
LRRC10, HHLA1, NPPA, MFSD8, RPP25, ABLIM1, SPEG, GDF2, GET4, AQP8, LAMA3, TTLL1, SH3PXD2B, RNF144A, HHAT, SMIM19, SLC20A2, DHRS9, DENND5B, RP1L1, BCAR3, ITPKC, COQ8B, SORBS2, TMEM154,
LRRC14B, FRMPD1, ITGAV, FAM184A, OTUD7B, SLC4A3, TAS2R30, FGF14, ADAP1, TUBE1, FAM229B, CCR8, CRYBG1, PLPBP, SH3TC2, SOCS6, SMAD3, BMP10, TSPAN32, C11orf21, CCDC141, EFNB3, GBP4, ITLN1, KRTAP29-1,
LRRN4, HSPB7, CLCNKA, TRIM74, TRIM73, LRIG1, SNTA1, MAP4, LRRC2, TLCD4, GAS7, CFAP20, SLC12A3, ABCA8, OR6N2, CCR9, EHD3, CAPN14, DPF3, RARG, COLEC11, CDC14B, OPRL1, LKAAEAR1, C10orf53,
PTPDC1, HECW2, KSR1, TNNT2, PPFIA4, CACNB2, SSTR4, ANXA13, NRP1, BUB1, ZDHHC2, SLC29A1, MYMX, LOXL1, CAB39L, CIDEC, RBM20, GNG8, RGS19, PPARGC1A, NOXA1, PLAC1, CATSPERT, SCYL2, DEPDC4,
KLHL31, SELENOW, C12orf75, CHPT1, KCNIP1, ADAMTS8, IPO8, SLC5A10, ADAM11, TRMT1L, TBX20, SWT1, TSC22D1, VWC2, UGP2, KCNQ1, COLQ, MIIP, CLDN20, HTR4, KCNJ2, GYPC, FOXP1, CLDN14, CPM,
TOM1L2, LOC101059915, FNIP2, DRC3, CRADD, MYLK3, CLGN, NT5M, WIF1, AGT, UBASH3B, PLEKHG5, CYTH3, SERTAD4, KRTAP10-9, PRAG1, MELTF, TTLL2, KLF15, ST14, PCDHAC2, TMIGD3, PCDHGA3, PCDHGA2, OSTN,
ZNF449, NEURL1, XIRP1, B3GNT8, LOC283710, OAS1, PDHA2, CHRNA10, VGLL4, TENM3, ACKR2, GAB2, SAA2-SAA4, SAA2, TRDMT1, KIF13A, ANKRD1, CRB1, NOSTRIN, TEX2, FAM107B, NCOA4, MALL, TXN, ZNF777,
EPHB2, CD300A, NFE2, NAP1L3, FAM133A, PAFAH1B2, LOC100505502, CPT2, MUC13, NR2E3, SLC7A7, S100A8, FAM181A, FAM169A, ZBTB43, NCCRP1, GPSM1, SFRP1, CEP295NL, ATP8B2, AQP10, PDZD2, MYOM2, LRRC30, KIAA1671,
RCL1, SCMH1, SHD, IVNS1ABP, PTPN3, NUAK1, GPR68, TUBB1, LHFPL6, CABLES1, PDZRN3, ATXN7, FNBP4, TMCC2, PPY, TMEM79, SMG5, STXBP6, TAX1BP3, KIFC3, EMC6, NUBP1, MYOZ2, ADAM23, SVEP1,
IRF8, ZC3H11A, ZBED6, SLITRK5, MTRNR2L8, ELMO2, AARS2, NEBL, CAPN2, PCGF2, CHN2, C3orf52, SLC7A5, LIMK2, HSPB3, FAM227A, CBY1, SARS2, MRPS12, SH2D4A, PRLR, CDK6, ERCC5, EPS15, SLC25A45,
FRMD8, EPHA3, FGF19, ST7, KRT40, FBXO22, FBH1, ANKRD16, PCYT1B, MTRNR2L2, MSH3, DHFR, PABPC4, PROS1, MAN1C1, GGT1, OR2G3, CDCA7L, CLDN9, JAKMIP3, ZMIZ1, GFAP, BCAR1, MMP13, PEA15,
FBXO32, SLC22A13, NPL, MEX3C, MYL7, GCK, SLC36A4, LIMS1, IL9, PTGIR, ZNHIT3, PARP15, TTLL10, PITHD1, H4C1, H3C1, H1-1, THY1, TCF4, NFRKB, FGF3, SS18L1, PSMA7, ZDHHC24, SVOPL,
BAZ2B, PPP1R1A, KIF1B, EIF4B, MRPS23, RFX4, IL19, F13B, UQCRHL, SCRG1, CCNY, PTPN20, PDE10A, GLB1L3, NFYC, NFE2L1, HCN4, ADCYAP1R1, APOBEC2, AHSG, IL5RA, IQSEC1, DCUN1D2, LHX3, HSPB2,
CRYAB, WDR20, TMEM51, HSP90AA1, ABHD17A, OR5K2, ARHGAP24, SPRR2G, SCHIP1, SAA1, STK32C, LRRC27, SLC5A1, CATSPER4, NYX, GLP2R, HDAC11, CDRT4, RCBTB1, CD82, TNS1, RASL12, RAC2, RBMS3, GID4,
ATPAF2, ADGRL2, UNC45B, NLE1, VWA2, ZFP36L2, TTC9B, VPS37B, JDP2, RAB17, FITM2, ANKRD63, MLLT11, CDC42SE1, OSBPL8, LIMS4, LIMS3, SLC1A7, TMEM59, PHETA1, SYNGR2, OBP2B, BCAT1, CERS2, ZNF3,
COPS6, PHETA2, NAGA, BNIP5, CELF2, SPAG4, ZFYVE21, XRCC3, ZNF438, MARCHF1, STBD1, IKBKE, TMEM63B, MRPL14, TOGARAM2, ST8SIA5, SEC62, PLEKHA5, CYP19A1, CLDN18, SPATA13, GPR19, ARAP1, SERTAD1, SPMAP2L,
KLF6, SERP2, SPTBN5, ANO4, SLC8A1, ZRANB1, HHIPL1, NAV1, DRICH1, ZNF610, NECTIN2, TNC, SORD, TIAM2, CERKL, AFF3, MYO18B, ZNF682, HEY2, EXTL1, SYT8, KRT82, PAM, C1orf105, ZBTB20,
KRT77, ANXA6, MTUS1, MAPK8IP1, CCDC85C, SLC3A2, GALNT15, CLDN2, CPLX2, COL3A1, CHKB, MAST4, LIN9, CPNE4, DRP2, MDK, PDE4C, PAPPA, CDH2, DCAF4, SNIP1, OCSTAMP, KRABD3, MYH7, GCSAM,
PLEC, NEDD4L, NAA38, CHD3, OST4, TP53I11, FRMPD2, NOVA1, ABCB10, CFC1B, STARD13, ANAPC7, SLC6A20, AZGP1, MICAL2, TTF1, EPN3, CFAP77, REG1B, ATF1, H2BC26, H2AC25, TBCB, POLR2I, OVOL3,
MAN2A1, TRABD2B, NUTM2B, PDGFB, SCARF1, RILP, TULP4, PPP1R12B, DAG1, CITED4, HROB, FAM81A, PDE6A, ADAM19, DUSP3, CFAP97D1, SORT1, LRRTM4, SPC24, CYB5R3, OR5H14, SETD7, ATRIP, PDE4DIP, HEPH,
SLC38A1, DMD, TMEM204, CPSF6, VTCN1, LDB3, GCSAML, GTF2B, ADGRL3, ERVMER34-1, CTNNA3, XXYLT1, BRAF, PTPRE, CHKA, TNFAIP3, KRTAP19-1, NCKIPSD, CD93, SLC37A3, KCTD12, C18orf21, TMEM71, GTPBP6, SERPINB2,
TMEM100, SLC25A38, RHOD, IGDCC4, HOXD12, HOXD11, TMEM140, TBC1D25, MYADM, SEPTIN11, LOXL4, CPZ, C10orf71, PDE4B, LMOD2, CUEDC1, C14orf180, CELF1, EPG5, DCSTAMP, FBLN2, SLC6A1, HSD17B10, BPIFA1, TBC1D30,
KCNJ3, SUSD2, KCNK3, SPATA19, DGKB, CALHM2, EPOP, MRS2, TRABD, RANGAP1, RARB, RAI14, APOL2, FADD, TRAF3IP2, TIMP4, ITSN2, AAR2, PDE1A, DOK7, COPB2, MYH7B, GSS, MVD, WDR6,
SCX, ANTKMT, WDR74, MOG, CCDC183, ATXN7L2, CFC1, WNT10A, TENT4A, KIF6, GARNL3, SCAF11, KRTAP19-2, CAV2, ERCC1, ARL11, MATN3, ASB18, TBC1D2B, SPRYD3, TBC1D22A, MRPL17, KRTAP4-5, BAMBI, TSC22D4,
GADD45A, RINL, KRTAP9-7, EDNRA, ANKRD33B, SYNPO, GIP, MXRA7, FAM43A, SOHLH2, FGF20, MBP, DOCK9, MTRNR2L1, ACER2, MAGEF1, RORC, GUCA1B, SULF1, SERPINF2, SRPX, IFIT1B, ZNF395, RASSF10, RBM23,
TTC39A, PAX8, PYGB, DISP3, ABR, CLDN25, FLT1, DMBT1, DENND1C, TACC2, LAD1, KIAA1217, RGS8, IRF6, MEX3A, LMNA, GJB7, ACACB, RBM5, GPHN, PEX7, SEMA4D, ZMIZ2, SMG6, ABCA12,
BLCAP, ETFDH, C4orf46, ARHGAP40, ALKBH5, NUTM2D, GPT, DNPEP, GALNTL6, F2RL3, EFCC1, CFAP92, DGKD, PICK1, TBL1X, SPAAR, ADAMTS12, MATN1, KCNJ5, KCNIP4, ZNF629, NHSL1, SCARB1, RPH3A, FAM163B,
KLHL4, PLCB4, TRAF2, RHOBTB2, CALML4, UBE2L6, SLC38A5, MCC, FTSJ1, SEMA3C, IP6K3, GSTM2, PAPPA2, DAP, TANGO2, RNASEH2B, ARVCF, SGMS1, MROH1, EMC3, TMEM95, SMARCD2, KCTD11, BDNF, BDH1,
RNASE1, EVPL, METRN, MMP1, KRT75, CFAP299, SRSF7, IRF9, CNTN5, ARC, DDO, KIAA0232, MTSS2, TIAM1, UNC93B1, ALDH3B1, CLEC7A, PSMD5, HRCT1, ACTN2, TNK2, DLL3, ACSF3, RBM8A, FNDC9,
SYNC, SLC16A11, HUS1B, PYY, NAGS, GGTLC1, BEST3, TMUB1, MS4A10, FASTK, IGFL3, PPCDC, ANKRD2, CCM2L, AKAP1, PACSIN3, UCKL1, LRIG3, CLDN12, C18orf63, PDE1B, PXDC1, ANXA11, MFN2, IRF2BP2,
APCDD1, SLC38A10, MB21D2, E2F5, CACNA2D4, IL2RG, LMAN1L, IGFBP5, ACSL1, ZBTB49, LYAR, CALHM4, SYTL3, HTR1F, TMEM222, NTAQ1, ZMYND8, MAPKAPK3, ZNF703, LRRC52, ABAT, KISS1, HPN, TMEM229B, DEFB123
